Transcription factor: RFX4 (regulatory factor X4)
Species: Homo sapiens
Database: ChEA3 tissue library, liver
Content: genes co-expressed with the factor in samples of this tissue

Co-expressed genes (300):
RP11-167P22.5, MTCO2P6, MARK2P11, RPL12P45, VN1R10P, RP11-341D18.2, ZNF90P2, RFC3P1, RP11-776K3.1, RP11-510I21.1, MTATP6P14, VN2R3P, RP11-517A5.6, RP11-332G1.1, CALHM4, RP11-744O11.2, RP11-416K24.1, GEMIN2P2, RPL22P22, RP11-665E10.5, DAZL, IZUMO3, SLC9B1P2, DDX43P2, RPS7P2,
ZNF101P1, BSPH1, CTC-830E23.1, RP1-321E8.4, KYNUP1, OR4D9, FBXO40, WDR87, MOBP, RP11-561O4.1, SIAH3, RP11-566K19.9, KCTD9P6, RP11-178A10.3, SIRPB3P, HNRNPA1P52, VN1R7P, SCGB2B3P, RP11-681L4.2, GABRA6, NPM1P10, HDAC1P2, RPL35AP12, FUNDC2P2, RP11-424E7.6,
OR1N2, RP11-69M1.1, TRIM49B, S100A7P3, RP11-312B18.1, GALNTL5, RP11-807E13.2, RP11-68D16.1, NMD3P2, BRD7P1, RPS6P12, GRK7, PSG6, AC011999.1, SLC25A31, CDKL4, WDR95P, TMC3, OR7G2, RP11-45J1.1, RP3-416J7.1, OR6P1, SSX8P, HPRT1P2, ZNF847P,
GNPATP, PPP1R10P1, RP6-60B16.1, TRAV11, CHORDC2P, OR4D6, RP11-560B16.5, ASNSP6, RP11-1003J3.1, AHCYP5, NR1H5P, MRPS18BP2, RP11-44N12.4, OR10T1P, IFNA14, OR10K1, RP4-667H12.4, OR5AR1, CDX4, RP11-68D16.2, OR4D11, TSEN2P1, ZNF734P, DUX4L46, ZNF92P2,
SPANXN2, OR2B4P, RP1-172N19.4, CTA-326K9.1, OR5D13, DEFB125, VN1R6P, OR5AP2, LARP1BP3, RP1-142F18.2, RP11-60C6.6, KRTAP25-1, OR5BL1P, RP11-7G12.1, BX682235.1, RP11-296C13.1, RP4-717M23.2, OR9R1P, RP11-55C6.1, RP11-758I14.2, OR4A2P, RP11-571E6.1, KRTAP19-7, ICE2P2, REG1CP,
CTD-2011G17.1, MRPL42P2, RP11-1K3.1, ARF1P1, RP11-10A7.1, DUSP12P1, OR8A2P, RP11-10F11.3, RP11-196G18.1, RP11-25C15.1, RP11-746P2.6, OR10AK1P, TIMM17BP1, RP11-29B11.5, DEFB136, VN1R8P, RP11-14N4.1, SETP16, CTB-161J7.2, RP11-360K13.2, RRM2P4, ZNF479, RP11-344G13.2, RPL32P14, RP11-421N10.1,
AC112220.2, THAP12P6, NIFKP8, RP11-10F11.2, CRYGA, LRRC34P1, OR4F14P, RP11-216M21.9, RP11-536P16.4, RP11-345K9.3, RP5-1158E12.2, RP1-107N3.1, OR5D3, RP11-454P7.1, TRAPPC2P2, STATH, RTP1, MRPS33P3, RP11-543F8.3, TRBV8-1, MRPL15P1, RP11-530I17.2, LYPLA1P2, CD40LG, FAM47DP,
MTCO2P4, RP11-158C21.2, RP11-755J8.1, RP13-75G22.1, RP11-28O3.1, RP11-37J13.1, KB-1562D12.3, GOLGA8EP, RP11-185H22.1, RP11-38O14.5, FCRL4, CTC-535M15.1, RP11-313H3.1, RFPL4AP5, MOXD2P, AC092570.3, OTOP1, OR3D1P, CYCSP5, RP6-127F18.2, AC152010.1, RP11-822E23.3, HSPD1P15, RP11-307N16.7, RP11-1008M1.1,
CTD-2342I9.1, RPA2P2, RP11-420H19.1, RP11-170L9.1, POTEM, RP1-302D9.5, YR211F11.2, ZNF33CP, CRYGC, TEX28, RP11-678G14.6, CTD-2336H13.1, CABP5, PA2G4P2, OR2AQ1P, MTND5P33, TRIM60P13, RP11-511P7.4, RP1-298M8.1, RP11-536P16.8, IQCJ, RP11-432M8.3, RP11-665C14.1, FAM74A4, KLF18,
MTCO1P6, UNGP3, RP11-701B6.1, SYF2P1, RP11-395A23.1, CNN2P12, RP11-345E19.2, SLC25A20P1, RP11-409C19.2, AC009313.2, P2RY10BP, RP11-554D14.5, CTAGE16P, RP11-484D4.3, TAS2R2, RP11-114G11.3, NF1P5, CTD-2200P10.1, RP11-218D6.3, RP11-485O14.1, RP11-72I8.2, RP11-680E19.2, ABC12-47043100G14.2, PSMC1P11, SCN10A,
FCRL1, OR7E37P, CTD-2020P22.1, STPG2, LL0XNC01-221F2.2, ZNF683, AC133551.1, RP5-891H21.1, GLT6D1, RP11-119H12.3, IFNA13, OR13D1, SRSF10P1, PRELID3BP6, TRIM43CP, LINC02914, PCNAP1, KRT33B, RP11-344N17.9, RP11-93L14.1, CA10, RP11-763B22.11, FTH1P6, DUSP29, PGBD4P2,
MTND4P34, RP11-304C12.4, AC068831.12, PRSS54, AMMECR1LP1, RP11-499P1.1, RP1-172N19.3, TRIM51HP, RP11-231I13.2, TMPOP2, OR1A2, PRAMEF31P, TMPRSS11A, RPL6P9, RP3-455H14.1, RAB28P4, GCNT1P5, RP11-23B7.4, RP11-492D6.3, RP11-65E10.1, ARF4P3, RPL7AP58, OR7E115P, ODF4, OR7E15P
